Transcription factor: PAX2 (paired box 2)
Species: Homo sapiens
Database: ChEA3 tissue library, brain
Content: genes co-expressed with the factor in samples of this tissue

Co-expressed genes (300):
SLC6A5, SKOR1, LHX5, LHX1, LBX1, ETV3L, ROBO3, SCRT2, TUBB2B, EBF3, NKX1-1, RP5-874C20.8, UNCX, RPL23AP47, SMPD3, SKOR2, GPC2, SBK1, MAB21L2, HOXB3, KDM6B, DPYSL3, NNAT, APC2, INA,
ARHGAP33, MAP6, ANO8, IGLON5, NMS, TUBB3, SEMA6C, MPIG6B, EEF2, CELSR3, C1QL4, KIF21B, ONECUT3, CELF3, MYL6P4, DBN1, KLHL35, GDAP1L1, NSG1, CYP26B1, RGMB, DPYSL5, L1CAM, PLXNA3, DOT1L,
FIMP1, CRMP1, CHD3, RAI1, CACNA2D2, MATCAP1, GRIN2D, PLPPR3, RNF44, ZMIZ1, MTND5P28, RP5-827C21.1, NCAM1, BAHCC1, DNAJB5, NEFM, MAB21L1, EVL, CYTH2, CACNA1H, VANGL2, PAX8, PCBP4, CACNG4, B4GALNT4,
MAGED4, GMIP, SHROOM2, MAGED4B, TRIM67, SCRT1, PTPRS, BNIP3P23, ANO7L1, TUBB, DCC, EFNA2, PKIA, MARCKSL1, ONECUT2, NREP, PLXNA1, DISP3, NKAIN1, EPB41, SMARCA4, PBX3, CLNS1AP1, RP11-708H21.1, LDB1,
STX16-NPEPL1, BRSK2, MYT1, ADAMTS10, CARM1, TLCD3B, PRRC2B, CCNL2, EBF1, ADGRG1, EIF4G2, MTND5P14, MEIS2, TTYH3, DCHS1, ELAVL3, CAMSAP3, AFDN, H1-0, GOLGA2P7, STMN4, STMN2, ARK2C, RBFOX2, NOVA2,
CNTN2, PPP1R1A, TMEM132A, ILF3, SLC25A29, CNTFR, BCAP31P1, ZNF821, CSNK1E, FNDC5, MAZ, DPYSL4, AGRN, FBXL19, FBN3, SLC35E2B, CDH24, THSD7A, HCN4, DDX17, PRRC2A, NXPH4, PGBDF, EVX1, ADAMTS7,
ZNF316, CTD-2575K13.6, GNG2, WDR82, CCDC78, GPRIN1, SRRM2, CARMIL3, MAST2, DUSP8, IGSF3, AUTS2, ZBTB12, SREBF2, WASH5P, SRC, HOXB8, RBM20, MAST1, CHD4, PLCG1, FAM171A2, GPR173, RALGDS, NLGN2,
ACTG1, CMIP, TRIM28, GPSM1, SRRM4, CTB-187L3.1, STRN4, FASN, MN1, HOXB4, MIDN, CTIF, CTD-2503O16.3, AFAP1, BAG6, GTF2I, SSBP3, PPP1R18, CCNI, BASP1, ONECUT1, MICAL1, EVX2, CELSR2, AKAP8L,
DDAH2, ARVCF, KIRREL2, ATXN2L, RP11-561N12.2, CIC, CAMSAP1, DMPK, SAMD14, PTMS, NSG2, PLXNB1, LENG8, MTCL3, DDX39B, SEPTIN3, CD24, ZFTA, PRRT4, PODXL2, HOXD3, TSC2, PI4KAP2, LLGL1, MACO1,
ANKS1A, ATCAY, KMT2B, DPEP1, GRAMD1A, LAMP5, FGF18, FNBP1L, MARCHF4, ACAP3, AC008522.1, GREB1L, RERE, WIZ, UBA1, PRR12, ANKRD13B, PCBP2, CDK5R1, CBFA2T3, ST8SIA2, ZNF618, ATAT1, LMBR1L, MEX3A,
TNRC18, SEMA3F, MTCL2, BCL7A, DCAF15, PBX2, SF3A2, PHF21B, PLEKHG2, AC012354.8, RAB11B, FSCN1, PHF2, TUBB2A, DGKD, SLC32A1, TET3, ACTL6B, TMEM198, TRIM52, MEIS3, SLC45A2, SPPL2B, TACC2, ZMIZ2,
TBC1D16, DCLK2, ZSWIM4, PRR36, SMARCC2, CRACD, MVB12B, SUGP2, H1-10, SRCAP, CHRNA4, BICRA, HIP1R, KIDINS220, RARA, TFAP2B, WDR6, HNRNPUP1, TMEM259, ARID1A, MAPK8, CPXM1, FRMD4A, PAK2, ZCCHC14
